Organism: Gallus gallus
Source: Gene Ontology annotations
Aspect: cellular component
Evidence codes: IBA biological aspect of ancestor

Genes annotated directly (3):
- NUP155 (nucleoporin 155): part of, IBA
- NUP188 (nucleoporin 188): part of, IBA
- NUP205 (nucleoporin 205): part of, IBA

GO term: nuclear pore inner ring
A subcomplex of the nuclear pore complex (NPC) that forms the inner rings of the core scaffold, a lattice-like structure that gives the NPC its shape and strength. In S. cerevisiae, the two inner rings are each composed of Nup192p, Nup188p, Nup170p and Nup157p. In vertebrates, the two inner rings are each composed of Nup205, Nup188 and Nup155. Components are arranged in 8-fold symmetrical 'spokes' around the central transport channel. A single 'spoke', can be isolated and is sometimes referred to as the Nup170 complex.
Identifier: GO:0044611
Synonyms: Nup170 complex
Parent terms: is a nuclear protein-containing complex; part of nuclear pore
